Organism: Canis lupus familiaris
Source: Gene Ontology annotations
Aspect: cellular component
Evidence codes: IEA electronic annotation

Genes annotated directly (2):
- CCNT1 (cyclin T1): part of, IEA
- CDK9 (cyclin dependent kinase 9): part of, IEA

GO term: P-TEFb complex
A dimeric positive transcription elongation factor complex b that comprises a cyclin-dependent kinase containing the catalytic subunit, Cdk9, and a regulatory subunit, cyclin T.
Identifier: GO:0070691
Parent terms: is a cyclin/CDK positive transcription elongation factor complex
